paroxetine
Homo sapiens, DSigDB

Evidence: text mining of abstracts

Genes named with it (19):
- CDT1 (chromatin licensing and DNA replication factor 1): PMID 23152970, 20555295, 20555295, 22367658, 21449676, 21395523
- HTT (huntingtin): PMID 24578810, 22153922, 23865625, 20207008, 20075642, 21272963
- PPIG (peptidylprolyl isomerase G): PMID 23782898, 22251024, 21739267, 21751753, 22123153, 21121774
- HLP (hyperkeratosis lenticularis perstans): PMID 21496064, 21739267, 21142269, 20642550, 20007670, 20857093
- HTR4 (5-hydroxytryptamine receptor 4): PMID 23213590, 20075642, 20816996, 22004611, 24162025, 24162025
- BBS9 (Bardet-Biedl syndrome 9): PMID 20334176, 25023211, 22285965, 22210095, 23026228
- MAOB (monoamine oxidase B): PMID 23286698, 19423610, 22414078, 24577320, 22451092, 22451092
- CD52 (CD52 molecule): PMID 21269398, 24744730, 22451092, 23680574, 23950596, 22424692
- CYGB (cytoglobin): PMID 23357843, 21923449, 24868171, 20435235, 21142269, 20642550
- CYP2B6 (cytochrome P450 family 2 subfamily B member 6): PMID 20007670, 21185724, 19593786, 19593786, 21915887
- CYP2C8 (cytochrome P450 family 2 subfamily C member 8): PMID 20354688, 23357843, 21923449, 24868171, 20075642, 20435235
- ISYNA1 (inositol-3-phosphate synthase 1): PMID 20553994, 20036714, 19702694, 24618100, 23275337
- HTR2A (5-hydroxytryptamine receptor 2A): PMID 23360120, 24577320, 24769309, 23994047, 22542492, 24627634
- DDR2 (discoidin domain receptor tyrosine kinase 2): PMID 22435778, 20357759, 21414093, 24185537, 23835167, 23668408
- CYREN (cell cycle regulator of NHEJ): PMID 22924995, 20440289, 24406081, 22189321, 21485169
- P2RY2 (purinergic receptor P2Y2): PMID 23099177, 23904053, 23636256, 20105322, 23260229, 24009842
- BDNF-AS (BDNF antisense RNA): PMID 21178384, 22344744, 24434345, 22333619, 21638327, 22979992
- ACHE (acetylcholinesterase (Yt blood group)): PMID 20156150, 23975730, 20191945, 24164931, 20869620
- SLC6A3 (solute carrier family 6 member 3): PMID 21329552, 21329552, 21693154, 21930121, 23022052
